Organism: Mus musculus
Source: miEAA, miRBase Seed family mature

microRNAs (1):
- mmu-miR-7093-3p

microRNA set: UUCCAUC
